cardiolipin biosynthetic process
Pseudomonas aeruginosa PAO1, Gene Ontology annotations

The chemical reactions and pathways resulting in the formation of cardiolipin, 1,3-bis(3-phosphatidyl)glycerol.

Identifier: GO:0032049
Parent terms: is a phosphatidylglycerol biosynthetic process; is a cardiolipin metabolic process
Aspect: biological process
Evidence codes: IBA biological aspect of ancestor; IEA electronic annotation

Genes annotated directly (4):
- cls (cardiolipin synthetase): involved in, IEA; IBA
- PA2155 (cardiolipin synthase 2): involved in, IEA; IBA
- PA4339 (phospholipase): involved in, IBA; IEA
- PA5310 (hypothetical protein): involved in, IBA; IEA
